JOSD1 (Homo sapiens): relations recorded in curated interaction databases

JOSD1 interacts with ADAMTSL4 (IntAct/BioGRID) [PMID 32296183]; AURKA (BioGRID) [PMID 33669244]; BECN1 (BioGRID) [PMID 32453962]; CALM1 (BioGRID) [PMID 19615732]; CALM2 (IntAct/BioGRID) [PMID 19615732]; CALM3 (BioGRID) [PMID 19615732]; CALML3 (BioGRID) [PMID 33961781]; CARD10 (IntAct/BioGRID) [PMID 32296183]; CTNNB1 (BioGRID) [PMID 30323974]; CYSRT1 (IntAct/BioGRID) [PMID 32296183]; EIF3F (IntAct/BioGRID) [PMID 26186194, 28514442, 33961781]; ELAVL1 (BioGRID) [PMID 19322201]; FBLN2 (IntAct/BioGRID) [PMID 32296183]; HNRNPH1 (BioGRID) [PMID 26760575]; JAK2 (BioGRID) [PMID 34326465]; KRT27 (IntAct/BioGRID) [PMID 32296183]; KRT31 (IntAct/BioGRID) [PMID 25416956]; KRT34 (IntAct/BioGRID) [PMID 32296183]; KRT40 (IntAct/BioGRID) [PMID 25416956, 32296183]; KRT86 (IntAct/BioGRID) [PMID 32296183]; KRTAP1-1 (IntAct/BioGRID) [PMID 32296183]; KRTAP1-3 (IntAct/BioGRID) [PMID 32296183]; KRTAP10-3 (BioGRID) [PMID 25416956]; KRTAP10-4 (IntAct/BioGRID) [PMID 25416956]; KRTAP10-8 (IntAct/BioGRID) [PMID 25416956, 32296183].
JOSD1 interacts with KRTAP12-3 (IntAct/BioGRID) [PMID 32296183]; KRTAP2-3 (BioGRID) [PMID 32296183]; KRTAP2-4 (IntAct/BioGRID) [PMID 32296183]; KRTAP5-9 (IntAct/BioGRID) [PMID 25416956]; KRTAP9-2 (IntAct/BioGRID) [PMID 25416956, 32296183]; KRTAP9-3 (IntAct/BioGRID) [PMID 32296183]; LNX1 (BioGRID) [PMID 22889411]; MDFI (IntAct/BioGRID) [PMID 32296183]; MID2 (IntAct/BioGRID) [PMID 25416956]; MTUS2 (IntAct/BioGRID) [PMID 32296183]; NBPF19 (BioGRID) [PMID 32296183]; NOTCH2NLA (IntAct/BioGRID) [PMID 25416956, 32296183]; NOTCH2NLC (IntAct) [PMID 32296183]; PIK3C3 (BioGRID) [PMID 32453962]; PJA1 (BioGRID) [PMID 22626734]; RAP2A (BioGRID) [PMID 33961781]; SNAI1 (BioGRID) [PMID 31911859]; SOCS1 (BioGRID) [PMID 28355105]; SQSTM1 (BioGRID) [PMID 32453962]; STUB1 (BioGRID) [PMID 23625928]; TGM1 (IntAct/BioGRID) [PMID 32296183]; TIMM8A (IntAct/BioGRID) [PMID 19615732]; TOP3B (BioGRID) [PMID 35748872]; TRAF1 (IntAct/BioGRID) [PMID 25416956]; TRIM23 (IntAct/BioGRID) [PMID 25416956].
JOSD1 interacts with TRIM27 (IntAct/BioGRID) [PMID 21516116, 25416956]; TRIM54 (BioGRID) [PMID 22626734]; TRIM63 (BioGRID) [PMID 22626734]; UBC (BioGRID) [PMID 19382171, 21118805, 23625928, 29576527]; ULK1 (BioGRID) [PMID 32453962]; USP15 (BioGRID) [PMID 22626734]; USP21 (BioGRID) [PMID 22626734]; USP28 (BioGRID) [PMID 22626734].